# protein transport from ciliary membrane to plasma membrane (GO:1903445)

Organism: Danio rerio
Source: FishEnrichr library GO Biological Process GeneRIF Predicted zscore
Set type: genes predicted for the term from their co-expression with genes already linked to it

Genes (61):
- ahi1 (Abelson helper integration site 1)
- aldh1a2 (aldehyde dehydrogenase 1 family, member A2)
- anln (anillin, actin binding protein)
- aspm (assembly factor for spindle microtubules)
- casp2 (caspase 2, apoptosis-related cysteine peptidase)
- cdc14aa (cell division cycle 14Aa)
- cdc25b (cell division cycle 25B)
- cdkl1 (cyclin dependent kinase like 1 (CDC2 related kinase))
- cep290 (centrosomal protein 290)
- cep72 (centrosomal protein 72)
- cetn4 (centrin 4)
- cfap298 (cilia and flagella associated protein 298)
- cfap53 (cilia and flagella associated protein 53)
- cftr (CF transmembrane conductance regulator)
- ctnna1 (catenin alpha 1)
- cxadr (CXADR cell adhesion molecule)
- daw1 (dynein assembly factor with WD repeats 1)
- ddx4 (DEAD-box helicase 4)
- dmrt1 (doublesex and mab-3 related transcription factor 1)
- dnaaf4 (dynein axonemal assembly factor 4)
- drc4 (dynein regulatory complex subunit 4)
- dzip1l (DAZ interacting zinc finger protein 1 like)
- ehd1b (EH domain containing 1b)
- elavl2 (ELAV like RNA binding protein 2)
- esco2 (establishment of sister chromatid cohesion N-acetyltransferase 2)
- foxj1a (forkhead box J1a)
- gsdf (gonadal somatic cell derived factor)
- gtpbp3 (GTP binding protein 3, mitochondrial)
- hmmr (hyaluronan mediated motility receptor)
- ift38 (intraflagellar transport 38)
- ift54 (intraflagellar transport 54)
- ift56 (intraflagellar transport 56)
- ift88 (intraflagellar transport 88 homolog)
- irag2 (inositol 1,4,5-triphosphate receptor associated 2)
- kif11 (kinesin family member 11)
- kif17 (kinesin family member 17)
- map9 (microtubule-associated protein 9)
- mustn1a (musculoskeletal, embryonic nuclear protein 1a)
- ncaph (non-SMC condensin I complex, subunit H)
- ncln (nicalin)
- nusap1 (nucleolar and spindle associated protein 1)
- odad3 (outer dynein arm docking complex subunit 3)
- ofd1 (OFD1 centriole and centriolar satellite protein)
- pgr (progesterone receptor)
- piwil2 (piwi-like RNA-mediated gene silencing 2)
- plxnb2a.1 (plexin b2a, tandem duplicate 1)
- prdm5 (PR domain containing 5)
- prok2 (prokineticin 2)
- prpf8 (pre-mRNA processing factor 8)
- racgap1 (Rac GTPase activating protein 1)
- rfx2 (regulatory factor X, 2 (influences HLA class II expression))
- rnf213a (ring finger protein 213a)
- ruvbl2 (RuvB-like AAA ATPase 2)
- slc2a10 (solute carrier family 2 member 10)
- stk36 (serine/threonine kinase 36 (fused homolog, Drosophila))
- sycp1 (synaptonemal complex protein 1)
- tmem67 (transmembrane protein 67)
- top2a (DNA topoisomerase II alpha)
- ttk (ttk protein kinase)
- ttll3 (tubulin tyrosine ligase-like family, member 3)
- wee1 (WEE1 G2 checkpoint kinase)
